Phenotype: Fifth finger symphalangism
Species: Homo sapiens
Database: Human Phenotype Ontology gene annotations
Description: Congenital bony fusion of two adjacent phalanges of the fifth finger.
Identifier: HP:0004218
Synonyms: Fused little finger bones; Fused pinkie finger bones; Fused pinky finger bones; Symphalagism of the little finger
Parent terms: is a Abnormal 5th finger phalanx morphology; is a Finger symphalangism
Child terms with annotated genes: Proximal fifth finger symphalangism (4); Distal fifth finger symphalangism (1)

Genes with this phenotype in their diseases (1):
- TFAP2B (transcription factor AP-2 beta): Char syndrome (ORPHA:46627, occasional)

Further genes annotated to more specific terms (4):
- NOG (noggin)
- GDF5 (growth differentiation factor 5)
- BHLHA9 (basic helix-loop-helix family member a9)
- ROR2 (ROR family WNT receptor 2)
